Organism: Homo sapiens
Source: Human Phenotype Ontology gene annotations

Genes with this phenotype in their diseases (9):
- LIN28B (lin-28 RNA binding posttranscriptional regulator B): Neuroblastoma (ORPHA:635, very frequent)
- L2HGDH (L-2-hydroxyglutarate dehydrogenase): L-2-hydroxyglutaric aciduria (ORPHA:79314, frequent)
- LMO1 (LIM domain only 1): Neuroblastoma (ORPHA:635, very frequent)
- PHOX2B (paired like homeobox 2B): Hirschsprung disease-ganglioneuroblastoma syndrome (ORPHA:2151, very frequent); Neuroblastoma (ORPHA:635, very frequent)
- ALK (ALK receptor tyrosine kinase): Neuroblastoma (ORPHA:635, very frequent)
- NAB2 (NGFI-A binding protein 2): Solitary fibrous tumor (ORPHA:2126, very rare)
- HACE1 (HECT domain and ankyrin repeat containing E3 ubiquitin protein ligase 1): Neuroblastoma (ORPHA:635, very frequent)
- MYCN (MYCN proto-oncogene, bHLH transcription factor): Neuroblastoma (ORPHA:635, very frequent)
- STAT6 (signal transducer and activator of transcription 6): Solitary fibrous tumor (ORPHA:2126, very rare)

Further genes annotated to more specific terms (187):
CPLANE1, APC, SETBP1, ALDH3A2, EP300, KIF7, TUBB, ASXL1, CASZ1, PALB2, PTEN, SLC25A11, DNMT3A, CDKN2B, HSPG2, MEN1, BRAF, OFD1, KDM1A, FAT4, WRN, MSH3, NPAT, CCBE1, DLST,
GCDH, NRAS, RNU5B-1, MAPRE2, FGFR1, SPEN, ZFTA, SMARCE1, TIAM1, FLI1, CREBBP, RPS20, IDH1, SDHB, LMNA, COQ6, TGFBR2, TMEM231, GLI3, APC2, KEAP1, SDHAF2, KARS1, VHL, ZSWIM6,
SDHA, PMS1, ATRX, ALX1, CHMP2B, NF2, EPHB2, RB1, GNAS, PDGFRB, ADAMTS3, VANGL1, GABRD, MAPT, CHEK2, SPRED1, BAP1, IDH2, MN1, AAGAB, EPCAM, SMARCB1, KIF1B, HRAS, CCND1,
CDKN1B, GCGR, TRAF7, BDNF, PDGFB, PTPN11, PDE11A, LRP1, GPC3, LZTR1, KRAS, YY1, TREM2, PRDM16, TP53, MYO1H, RNF43, MDM2, ALX3, NOTCH3, HOXA13, PIK3CA, RAF1, MAX, MUTYH,
AKT1, FH, SDHC, EPAS1, PDCD10, VCP, MMP23B, RUNX1, KRIT1, SUFU, TSC2, SEMA4A, PSEN1, PDE6D, TMEM106B, WT1, TCTN3, UBE4B, MNX1, NUTM1, EIF3F, MSH2, RERE, LUZP1, GABRA1,
ERBB2, ASCL1, SKI, SIX6, SDHD, KCNAB2, PTCH2, MSH6, IFNG, TMEM216, CTNNB1, TOPORS, GPR161, PTCH1, ARMC5, POLE, ATM, GDNF, EDN3, OCRL, POLD1, PMS2, BRD4, BORCS8, MAFA,
COL14A1, PDPN, GPC4, WDPCP, CDKN2A, MAN2C1, RPL10, KIT, PRKCZ, ELP1, TRAPPC14, KIAA0753, EWSR1, GRN, TERT, TSC1, SOX2, NTHL1, KCNJ11, SPTBN1, PRKAR1A, MBD4, TMEM127, MDH2, NF1,
FAM149B1, NSD1, DICER1, LBX1, VPS16, BMPR1A, RET, BRCA2, NBN, MLH1, CCM2, SMO

Phenotype: Neoplasm of the nervous system
A tumor (abnormal growth of tissue) of the nervous system.
Identifier: HP:0004375
Synonyms: Tumor of the nervous system; Tumour of the nervous system
Parent terms: is a Neoplasm by anatomical site; is a Abnormal nervous system morphology
Child terms with annotated genes: Neoplasm of the central nervous system (179); Neoplasm of the peripheral nervous system (69)
